Organism: Homo sapiens
Source: MSigDB 2026.2.Hs, GO biological process

Members (56):
ACIN1, CALCA, CASP8, CCR1, CD4, CD74, CORO1C, CSF1, CTNNBIP1, DCSTAMP, DLK1, EEIG1, EVI2B, FADD, FES, HAX1, HCLS1, HLA-DRB1, HSF1, ID2, IFNG, IL12B, IL17A, IL23A, IL23R,
IL34, IL5, LEF1, LIF, MIR145, MIR486-1, NEDD9, NOTCH2, OCSTAMP, PF4, PLA2G3, POU4F1, POU4F2, PPARGC1B, PPP3CA, PRKCA, RIPK1, RPTOR, RUNX1, TESC, TGFB1, TM4SF19, TMEM64, TNF, TNFRSF11A,
TNFSF11, TRAF6, TREM2, TRIB1, TYROBP, ZFP36L1

Gene set: GOBP_POSITIVE_REGULATION_OF_MYELOID_LEUKOCYTE_DIFFERENTIATION
positive regulation of myeloid leukocyte differentiation
Exact source: GO:0002763
